regulation of extracellular matrix constituent secretion
Canis lupus familiaris, Gene Ontology annotations

Any process that modulates the rate, frequency, or extent of the controlled release of molecules that form the extracellular matrix, including carbohydrates and glycoproteins by a cell or a group of cells.

Identifier: GO:0003330
Parent terms: is a regulation of extracellular matrix organization; is a regulation of secretion by cell
Regulates: regulates extracellular matrix constituent secretion
Child terms with annotated genes: positive regulation of extracellular matrix constituent secretion (1); negative regulation of extracellular matrix constituent secretion (3)
Aspect: biological process
Evidence codes: IEA electronic annotation

Genes annotated directly (1):
- RIC1 (RIC1 homolog, RAB6A GEF complex partner 1): involved in, IEA

Further genes annotated to more specific terms (4):
A0A8I3MLP2, ADTRP, NOTCH1, TNFRSF1B
